# intermediate labellar taste bristle I-b

Organism: Drosophila melanogaster
Source: Alliance of Genome Resources curated wild-type expression

Intermediate (bitter-sensitive) labellar taste bristle that detects a narrow range of bitter stimuli, with greater responses to caffeine, umbelliferone and theophylline (Weiss et al., 2011). These are found on the posterior half of the labellum (Weiss et al., 2011).

Genes expressed here (14):
- Gr22b (Gustatory receptor 22b): (adult stage, in situ reporter); (adult stage, in situ reporter) PMID:21262465
- Gr22e (Gustatory receptor 22e): (adult stage, in situ reporter) PMID:12362054
- Gr28a (Gustatory receptor 28a): (adult stage, in situ reporter) PMID:21262465; (adult stage, in situ reporter)
- Gr28b (Gustatory receptor 28b): (adult stage, in situ reporter); (adult stage, in situ reporter) PMID:30622216; 2 more
- Gr32a (Gustatory receptor 32a): (adult stage, in situ reporter); (adult stage, in situ reporter) PMID:21262465
- Gr33a (Gustatory receptor 33a): (adult stage, in situ reporter) PMID:21262465
- Gr39a (Gustatory receptor 39a): (adult stage, in situ reporter); (adult stage, in situ reporter) PMID:21262465
- Gr47a (Gustatory receptor 47a): (adult stage, in situ reporter) PMID:21262465; (adult stage, in situ reporter)
- Gr5a (Gustatory receptor 5a): (adult stage, in situ reporter)
- Gr61a (Gustatory receptor 61a): (adult stage, in situ reporter) PMID:25702577
- Gr64e (Gustatory receptor 64e): (adult stage, in situ reporter)
- Gr64f (Gustatory receptor 64f): (adult stage, in situ reporter)
- Gr66a (Gustatory receptor 66a): (adult stage, in situ reporter) PMID:21262465; (adult stage, in situ reporter) PMID:12362054; 1 more
- Gr89a (Gustatory receptor 89a): (adult stage, in situ reporter) PMID:21262465; (adult stage, in situ reporter)

Identifier: FBbt:00048163
Synonyms: I-b sensillum; narrow bitter-sensitive labellar taste bristle I-b
Parent terms: is a intermediate labellar taste bristle
